Organism: Saccharomyces cerevisiae S288C
Source: Saccharomyces Genome Database phenotype annotations

Genes whose perturbation gives this phenotype (1):
- PEX25 (Pex25p): null, classical genetics PMID:12135984

Phenotype: vegetative growth: decreased (oleate)
Parent terms: is a vegetative growth: decreased
